Transcription factor: REL (REL proto-oncogene, NF-kB subunit)
Species: Homo sapiens
Database: TransmiR v3, literature

Activated microRNAs (3):
- hsa-mir-15b: feedback loop; PMID 26931521
- hsa-mir-21: feedback loop; PMID 21730150
- hsa-mir-22: HeLa, ChIP; PMID 34756071

Repressed microRNAs (1):
- hsa-mir-133a-1: 293FT, Luciferase reporter assay; PMID 36457028
